Organism: Homo sapiens
Source: Alliance of Genome Resources disease annotations
Evidence codes: IAGP association of genotype and phenotype

Associated genes (1):
- ITM2B (integral membrane protein 2B): implicated, IAGP

Disease: ITM2B-related cerebral amyloid angiopathy 2
A cerebral amyloid angiopathy characterized by ataxia, intention tremor, psychosis and dementia that has material basis in an autosomal dominant mutation of the ITM2B gene on chromosome 13q14.2.
Identifier: DOID:0070030
Synonyms: ADAN AMYLOIDOSIS; cerebellar ataxia, cataract, deafness, and dementia or psychosis; familial Danish dementia; FDD; heredopathia ophthalmootoencephalica; HOOE
Parent terms: is a autosomal dominant disease; is a cerebellar ataxia; is a dementia; is a cataract; is a Deafness; is a cerebral amyloid angiopathy
